Organism: Homo sapiens
Source: Enrichr library Virus-Host PPI P-HIPSTer 2020
Set type: human proteins that interact, or are predicted to interact, with a virus or viral protein
Resource: http://phipster.org/

Genes (66):
APP, ATM, ATN1, B2M, BAG3, BRCA1, CD8A, CDK2, CFTR, CLTC, CMA1, CSNK1E, CTNNB1, CUL1, EGFR, ELAVL1, EP300, ESR1, EZR, F7, FN1, FTH1, GRB2, GSK3B, H2BC21,
HLA-DMA, HSPA5, HTRA3, ITGA4, LILRB1, MEF2B, MSN, NPM1, PARP1, PFAS, PRSS8, PSMD4, RAD23B, RB1, RBL1, RBL2, SFN, SIRT1, SQSTM1, SRC, SRF, STAT1, STAT3, SUMO1, SYK,
TAP2, TARS1, TNFRSF1A, TP53, TRIB3, TRIM28, UBC, VARS1, VCAM1, VCP, YWHAB, YWHAE, YWHAG, YWHAH, YWHAQ, YWHAZ

Gene set: Human parechovirus 5 full_polyprotein 1..2185
